Gene set: sputum
Species: Homo sapiens
Database: Harmonizome dataset GeneRIF Biological Term Annotations
Description: Matter ejected from the lungs, bronchi, and trachea, through the mouth. (BRENDA Tissue and Enzyme Source Ontology, BTO_0001297)
Set type: biological term
Association: gene-biological term associations from literature-supported statements describing functions of genes
Measurement: association by literature curation

Genes (88):
ADAM8 ADIPOQ AGER AREG CAMP CCL18 CCR1 CCR5 CDKN2A CDKN2B CHI3L1 CHIT1 CXCL10 CXCL14 CXCL8 ELANE EPX FGF2 FHIT FKBP5 GLRX GSTP1 HMGB1 HOXA9 IDO1
IFNG IL10 IL12B IL17A IL18 IL4 IL5 IL6 KRAS LGALS1 LGALS9 MAGEA1 MAGEA2 MAGEA3 MAGEA4 MAGEA5P MAGEA6 MAPK1 MARCO MBL2 MCM2 MGMT MIR21 MME MMP12
MMP2 MMP9 MRC1 MUC5AC MUC5B NFKB1 NQO1 OSM PI3 PLAUR PON1 PRG2 PRKCA PROS1 PYCARD RASSF1 RELA RNASE2 RNASE3 S100A9 SCGB1A1 SCGB3A2 SERPINE1 SFTPD SOD3
SPP1 TAC1 TGFB1 TIMP1 TLR2 TLR4 TNF TNFRSF1A TNFRSF1B TNFSF13 TXN VDR VEGFA
